OVGP1
Homo sapiens, Harmonizome dataset Pathway Commons Protein-Protein Interactions

oviductal glycoprotein 1, 120kDa. This gene encodes a large, carbohydrate-rich, epithelial glycoprotein with numerous O-glycosylation sites located within threonine, serine, and proline-rich tandem repeats. The gene is similar to members of the mucin and the glycosyl hydrolase 18 gene families. Regulation of expression may be estrogen-dependent. Gene expression and protein secretion occur during late follicular development through early cleavage-stage embryonic development. The protein is secreted from non-ciliated oviductal epithelial cells and associates with ovulated oocytes, blastomeres, and spermatozoan acrosomal regions. [provided by RefSeq, Jul 2008] (NCBI Entrez Gene Database, 5016)

Link: http://www.ncbi.nlm.nih.gov/gene/5016
Set type: interacting protein
Association: protein-protein associations from low-throughput or high-throughput protein-protein interaction data
Measurement: association by data aggregation

Genes (4):
- ASL (argininosuccinate lyase)
- MYH9 (myosin heavy chain 9)
- RASA4 (RAS p21 protein activator 4)
- STATH (statherin)
